Disease: hyperinsulinism due to UCP2 deficiency
Species: Homo sapiens
Database: GenCC gene-disease validity submissions
Identifier: MONDO:0017183

Genes (1):
- UCP2 (uncoupling protein 2): supportive (autosomal dominant, Orphanet) PMID:19065272 PMID:25733449; moderate (autosomal dominant, PanelApp Australia) PMID:11381268 PMID:19065272
